GO0051967 negative regulation of synaptic transmission glutamatergic
Homo sapiens, miEAA, miRWalk GO mature

microRNAs (6):
hsa-miR-1260b, hsa-miR-146b-5p, hsa-miR-192-5p, hsa-miR-215-5p, hsa-miR-26b-5p, hsa-miR-96-5p
